# PMC12464728-HSR2-8-e71283-s008.pdf-358-E2F4_E2F4

Organism: Homo sapiens
Source: Harmonizome dataset Rummagene Transcription Factor Associations 2026
Set type: transcription factor
Association: gene-transcription factor associations from automated text-mining of biomedical literature
Measurement: association by text-mining

Genes (45):
- ANHX (anomalous homeobox)
- ASH1L (ASH1 like histone lysine methyltransferase)
- CSRNP2 (cysteine and serine rich nuclear protein 2)
- DLX3 (distal-less homeobox 3)
- EGR4 (early growth response 4)
- ESR1 (estrogen receptor 1)
- ETV1 (ETS variant transcription factor 1)
- FOXJ1 (forkhead box J1)
- GSC (goosecoid homeobox)
- HHEX (hematopoietically expressed homeobox)
- HMG20A (high mobility group 20A)
- HNF1A (HNF1 homeobox A)
- HNF4A (hepatocyte nuclear factor 4 alpha)
- HOXB13 (homeobox B13)
- MBD1 (methyl-CpG binding domain protein 1)
- MESP2 (mesoderm posterior bHLH transcription factor 2)
- NFAT5 (nuclear factor of activated T cells 5)
- NFIC (nuclear factor I C)
- PAX8 (paired box 8)
- PPARA (peroxisome proliferator activated receptor alpha)
- RAX (retina and anterior neural fold homeobox)
- SMAD4 (SMAD family member 4)
- SOX12 (SRY-box transcription factor 12)
- SREBF2 (sterol regulatory element binding transcription factor 2)
- TFAP2A (transcription factor AP-2 alpha)
- TPRX1 (tetrapeptide repeat homeobox 1)
- VSX1 (visual system homeobox 1)
- WT1 (WT1 transcription factor)
- ZEB1 (zinc finger E-box binding homeobox 1)
- ZFP30 (ZFP30 zinc finger protein)
- ZIC2 (Zic family zinc finger 2)
- ZNF165 (zinc finger protein 165)
- ZNF2 (zinc finger protein 2)
- ZNF208 (zinc finger protein 208)
- ZNF263 (zinc finger protein 263)
- ZNF347 (zinc finger protein 347)
- ZNF391 (zinc finger protein 391)
- ZNF407 (zinc finger protein 407)
- ZNF416 (zinc finger protein 416)
- ZNF581 (zinc finger protein 581)
- ZNF662 (zinc finger protein 662)
- ZNF703 (zinc finger protein 703)
- ZNF841 (zinc finger protein 841)
- ZSCAN5C (zinc finger and SCAN domain containing 5C)
- ZXDA (zinc finger X-linked duplicated A)

Study: PMC12464728
